ovarian clear cell carcinoma
Homo sapiens, Rat Genome Database disease ontology annotations

An ovarian carcinoma that has material basis in cells with clear cytoplasm and glycogen secreting hob nail cells.

Identifier: DOID:0050934
Parent terms: is a ovarian carcinoma
Evidence codes: IMP mutant phenotype

Genes annotated directly (1):
- ARID1A (AT-rich interaction domain 1A): treatment, IMP PMID:21900401
